GO term: IDP phosphatase activity
Species: Homo sapiens
Database: Gene Ontology annotations
Description: Catalysis of the reaction: IDP + H2O = IMP + H+ + phosphate.
Identifier: GO:1990003
Synonyms: IDPase activity; inosine diphosphatase activity; inosine-diphosphatase activity
Parent terms: is a nucleoside diphosphate phosphatase activity
Aspect: molecular function
Evidence codes: EXP inferred from experiment; IDA direct assay; IEA electronic annotation

Genes annotated directly (7):
- NUDT16 (nudix hydrolase 16): enables, IDA PMID:20385596; EXP PMID:26121039; IEA
- ENTPD1 (ectonucleoside triphosphate diphosphohydrolase 1): enables, EXP PMID:8529670; IEA
- ENTPD2 (ectonucleoside triphosphate diphosphohydrolase 2): enables, EXP PMID:10510450; IEA
- ENTPD6 (ectonucleoside triphosphate diphosphohydrolase 6): enables, EXP PMID:10948193; IDA PMID:14529283; IEA
- ENTPD5 (ectonucleoside triphosphate diphosphohydrolase 5): enables, IDA PMID:15698960; IEA
- CANT1 (calcium activated nucleotidase 1): enables, IDA PMID:15248776; IEA
- ENTPD3 (ectonucleoside triphosphate diphosphohydrolase 3): enables, EXP PMID:10231536; EXP PMID:11300774; IEA
